# irs

Organism: Homo sapiens
Source: Harmonizome dataset GeneRIF Biological Term Annotations
Set type: biological term
Association: gene-biological term associations from literature-supported statements describing functions of genes
Measurement: association by literature curation

Genes (19):
- AKT1 (AKT serine/threonine kinase 1)
- ALB (albumin)
- APOB (apolipoprotein B)
- FOXO3 (forkhead box O3)
- IGF1 (insulin like growth factor 1)
- IGF1R (insulin like growth factor 1 receptor)
- IGF2 (insulin like growth factor 2)
- IGF2R (insulin like growth factor 2 receptor)
- IGFBP1 (insulin like growth factor binding protein 1)
- IGFBP3 (insulin like growth factor binding protein 3)
- IGFBP5 (insulin like growth factor binding protein 5)
- IKBKB (inhibitor of nuclear factor kappa B kinase subunit beta)
- INSR (insulin receptor)
- IRS1 (insulin receptor substrate 1)
- IRS2 (insulin receptor substrate 2)
- IRS4 (insulin receptor substrate 4)
- KCNJ10 (potassium inwardly rectifying channel subfamily J member 10)
- PRKCZ (protein kinase C zeta)
- VEGFA (vascular endothelial growth factor A)
